Organism: Danio rerio
Source: FishEnrichr library Anatomy GeneRIF
Set type: genes linked to the term through PubMed papers that mention both

Genes (20):
- bcl6aa (BCL6 transcription repressor aa)
- cdkn1a (cyclin dependent kinase inhibitor 1A)
- gdf6a (growth differentiation factor 6a)
- ihha (Indian hedgehog signaling molecule a)
- ihhb (Indian hedgehog signaling molecule b)
- lama1 (laminin subunit alpha 1)
- meis1b (Meis homeobox 1 b)
- mycn (MYCN proto-oncogene, bHLH transcription factor)
- pax6a (paired box 6a)
- pcdh19 (protocadherin 19)
- sfrp1a (secreted frizzled-related protein 1a)
- sfrp5 (secreted frizzled-related protein 5)
- shha (sonic hedgehog signaling molecule a)
- six6b (SIX homeobox 6b)
- sox11a (SRY-box transcription factor 11a)
- sox4a (SRY-box transcription factor 4a)
- vsx2 (visual system homeobox 2)
- wwtr1 (WW domain containing transcription regulator 1)
- yap1 (Yes1 associated transcriptional regulator)
- zic2a (zic family member 2 (odd-paired homolog, Drosophila), a)

Set: optic cup
